# L-fuconate dehydratase activity

Organism: Danio rerio
Source: Gene Ontology annotations
Aspect: molecular function
Evidence codes: IEA electronic annotation

Catalysis of the reaction: L-fuconate = 2-dehydro-3-deoxy-L-fuconate + H2O.

Genes annotated directly (1):
- enosf1 (enolase superfamily member 1): enables, IEA

Identifier: GO:0050023
Synonyms: L-fuconate hydratase activity
Parent terms: is a hydro-lyase activity
